Gene set: socs2
Species: Homo sapiens
Database: Harmonizome dataset GeneRIF Biological Term Annotations
Description: suppressor of cytokine signaling 2. This gene encodes a member of the suppressor of cytokine signaling (SOCS) family. SOCS family members are cytokine-inducible negative regulators of cytokine receptor signaling via the Janus kinase/signal transducer and activation of transcription pathway (the JAK/STAT pathway). SOCS family proteins interact with major molecules of signaling complexes to block further signal transduction, in part, by proteasomal depletion of receptors or signal-transducing proteins via ubiquitination. The expression of this gene can be induced by a subset of cytokines, including erythropoietin, GM-CSF, IL10, interferon (IFN)-gamma and by cytokine receptors such as growth horomone receptor. The protein encoded by this gene interacts with the cytoplasmic domain of insulin-like growth factor-1 receptor (IGF1R) and is thought to be involved in the regulation of IGF1R mediated cell signaling. This gene has pseudogenes on chromosomes 20 and 22. Alternative splicing results in multiple transcript variants. [provided by RefSeq, Jul 2012] (NCBI Entrez Gene Database, 8835)
Set type: biological term
Association: gene-biological term associations from literature-supported statements describing functions of genes
Measurement: association by literature curation

Genes (22):
- CISH (cytokine inducible SH2 containing protein)
- ELOB (elongin B)
- ELOC (elongin C)
- FLT3 (fms related receptor tyrosine kinase 3)
- GH1 (growth hormone 1)
- GHR (growth hormone receptor)
- IFNG (interferon gamma)
- IFNGR1 (interferon gamma receptor 1)
- IL1B (interleukin 1 beta)
- IL6 (interleukin 6)
- JAK2 (Janus kinase 2)
- LEPROT (leptin receptor overlapping transcript)
- LEPROTL1 (leptin receptor overlapping transcript like 1)
- MYD88 (MYD88 innate immune signal transduction adaptor)
- PCM1 (pericentriolar material 1)
- PTK2B (protein tyrosine kinase 2 beta)
- SOCS1 (suppressor of cytokine signaling 1)
- SOCS2 (suppressor of cytokine signaling 2)
- SOCS3 (suppressor of cytokine signaling 3)
- SOCS6 (suppressor of cytokine signaling 6)
- STAT5A (signal transducer and activator of transcription 5A)
- TLR4 (toll like receptor 4)
